PD128001
Homo sapiens, Probes & Drugs

Targets (20):
- JAK2 (Janus kinase 2): biochemical pActivity 4.62
- TXK (TXK tyrosine kinase): biochemical pActivity 4.3
- BMX (BMX non-receptor tyrosine kinase): biochemical pActivity 4.3
- ITK (IL2 inducible T cell kinase): biochemical pActivity 4.3
- JAK3 (Janus kinase 3): biochemical pActivity 4.3
- CDK2 (cyclin dependent kinase 2): biochemical pActivity 4.3
- TYK2 (tyrosine kinase 2): biochemical pActivity 4.3
- TEK (TEK receptor tyrosine kinase): biochemical pActivity 4.3
- IRAK4 (interleukin 1 receptor associated kinase 4): biochemical pActivity 4.3
- IRAK1 (interleukin 1 receptor associated kinase 1): biochemical pActivity 4.3
- LCK (LCK proto-oncogene, Src family tyrosine kinase): biochemical pActivity 4.3
- TBK1 (TANK binding kinase 1): biochemical pActivity 4.3
- NR2C2 (nuclear receptor subfamily 2 group C member 2): biochemical pActivity 4.3
- IKBKE (inhibitor of nuclear factor kappa B kinase subunit epsilon): biochemical pActivity 4.3
- GSK3B (glycogen synthase kinase 3 beta): biochemical pActivity 4.3
- KCNA5 (potassium voltage-gated channel subfamily A member 5): cellular pActivity 7.05
- LYN (LYN proto-oncogene, Src family tyrosine kinase): biochemical pActivity 4.3
- AURKB (aurora kinase B): biochemical pActivity 4.3
- BTK (Bruton tyrosine kinase): biochemical pActivity 4.3
- TEC (tec protein tyrosine kinase): biochemical pActivity 4.3
